Organism: Homo sapiens
Source: miEAA, miRWalk GO mature

microRNAs (80):
hsa-let-7a-5p, hsa-let-7b-5p, hsa-let-7c-5p, hsa-let-7f-5p, hsa-let-7g-5p, hsa-miR-1-3p, hsa-miR-100-5p, hsa-miR-101-3p, hsa-miR-106a-5p, hsa-miR-106b-5p, hsa-miR-107, hsa-miR-10b-5p, hsa-miR-122-5p, hsa-miR-1229-3p, hsa-miR-124-3p, hsa-miR-125a-5p, hsa-miR-126-3p, hsa-miR-133a-3p, hsa-miR-134-5p, hsa-miR-140-5p, hsa-miR-142-3p, hsa-miR-144-3p, hsa-miR-145-5p, hsa-miR-147a, hsa-miR-148b-3p,
hsa-miR-150-5p, hsa-miR-15a-5p, hsa-miR-15b-5p, hsa-miR-16-5p, hsa-miR-17-5p, hsa-miR-181b-5p, hsa-miR-18a-3p, hsa-miR-195-5p, hsa-miR-197-3p, hsa-miR-200b-3p, hsa-miR-200c-3p, hsa-miR-205-5p, hsa-miR-20a-5p, hsa-miR-20b-5p, hsa-miR-21-5p, hsa-miR-22-3p, hsa-miR-23b-3p, hsa-miR-26b-5p, hsa-miR-29b-3p, hsa-miR-29c-3p, hsa-miR-302d-3p, hsa-miR-30a-5p, hsa-mir-31, hsa-miR-31-3p, hsa-miR-31-5p,
hsa-miR-330-3p, hsa-miR-331-5p, hsa-miR-335-5p, hsa-miR-342-3p, hsa-miR-34a-5p, hsa-miR-34b-3p, hsa-miR-34b-5p, hsa-miR-361-5p, hsa-miR-372-3p, hsa-miR-373-3p, hsa-miR-378a-3p, hsa-miR-383-5p, hsa-miR-423-5p, hsa-miR-424-5p, hsa-miR-484, hsa-mir-491, hsa-miR-491-5p, hsa-miR-503-5p, hsa-miR-504-5p, hsa-miR-520g-3p, hsa-miR-520h, hsa-miR-615-3p, hsa-miR-744-5p, hsa-miR-877-3p, hsa-miR-9-5p,
hsa-miR-92a-3p, hsa-miR-93-5p, hsa-miR-98-5p, hsa-miR-99a-5p, hsa-miR-99b-5p

microRNA set: GO0040007 growth
